Organism: Homo sapiens
Source: ChEA3 tissue library, upper GI
Content: genes co-expressed with the factor in samples of this tissue

Co-expressed genes (300):
PKD1L3, HPD, AC004381.8, SPDYE18, RP11-495P10.10, RP11-55J15.2, ANTXRLP1, RP11-73B2.6, RP11-262H14.11, CTD-2547E10.6, XXBAC-BPG181B23.6, TRIM17, RPL23AP1, ACOT6, TP53TG3D, RP11-84A14.6, RP11-100G15.12, RNF2P1, SPTLC1P1, RP11-403I13.9, TRGV2, GPR79P, RP11-369J21.13, MT1DP, AP005242.1,
CYP4A26P, RP11-141C7.5, WHR1B, RP11-1036E20.7, PDZK1P1, AC010547.9, RP11-69H7.2, DPPA2P4, UBE2L2, CTD-2285G11.1, SAA4, RP11-1221G12.2, AQP2, BMS1P7, XXBAC-BPG32J3.20, RNY4P13, TUBA3D, RP11-885B4.2, AC010642.2, IGKJ2, AC131097.4, BMS1P3, OR5BK1P, DEFB109B, KRTAP5-2,
TUBA3E, FAM91A3P, HHATL, AL365273.1, CLDN34, RBMY2BP, C5orf67, AC096579.13, ST3GAL1P1, OR7E28P, HNRNPA1P7, PPP1R2P1, RP11-119D9.4, CH17-478G19.2, PRSS51, AC007272.3, TSSK1B, OOSP1, ANKRD20A17P, ANTXRL, PGBD4P3, DDIT4L, SIGLEC22P, SAA2-SAA4, RP11-274B21.13,
MYBPC1, RP11-303G3.6, CSPG4P13, NUP210P3, AL450992.6, IGKJ1, RP3-511B24.5, TRGV4, IFITM4P, AP002884.2, CYP4F25P, LRRC37A15P, MED28P7, ADAM21, RP11-157L3.6, LDC1P, RP11-403P17.5, DUXAP8, NLRP3P1, RP11-236F9.2, TRGV1, RP11-392E22.5, RP11-404P21.9, RP11-23J9.6, RP11-58C22.1,
NBPF5P, RP11-702H23.2, TRBV27, GRIFIN, RP11-343C2.9, OR8T1P, AC018804.6, TTN, DRC11L, AC093724.2, PCBP2P1, RP11-690I21.3, TSSK2, AC114737.3, CATSPERZ, AC027682.1, SFTA3, AGAP13P, RP11-50E11.2, RP11-23J9.7, UBE2L4, BP-2171C21.2, IGHE, BMS1P21, NBPF7P,
TMSB4XP6, AC003958.1, KRT41P, RBMY2CP, RBMY2DP, FAM238A, CTD-2313N18.7, RP11-193F5.4, TRGV3, RP11-96A1.4, GCSHP3, SNX18P26, RP3-465N24.5, RP11-15B24.3, FRG2KP, IGHGP, FAM90A12, HCG22, ZNF705EP, MRPS6P2, IGKJ4, OR6E1P, FAM25BP, RP11-645C24.4, OR52V1P,
KRT18P60, RP11-848G14.2, RP5-1173I20.1, SERTM2, RP11-132M7.2, AC007389.1, C3orf85, IMPA1P1, PARP4P3, MIPEPP3, ORM1, RP11-231I13.2, RP11-192N10.2, MAGEB17, CDRT15P1, NUS1P2, ZBTB32, OR5BT1P, KRT8P47, KRT18P7, CDRT15, REG3G, TPBGL, ANKRD18CP, RAB40AL,
RP11-403I13.4, RP11-65N13.6, MYOT, OR1H1P, RP11-402G3.3, RP11-723O4.3, AC144568.4, RP13-210D15.9, UMOD, RP11-119F19.4, RP11-81A22.5, AF001550.9, OR6F1, IFNWP19, GAPDHS, SIGLEC6, KCNK4, MYH7, CTC-250P20.2, PFN1P10, RP11-508N22.9, AC012501.3, ULK4P2, PCBP2, ZP3RP,
FGL1, KRT37, RP11-403F21.4, CEACAM20, KRT8P46, SLC25A24P1, RP11-346M5.1, HSFY2, CALML3, TRGV5, EIF4BP2, OR5BA1P, AC073464.7, RP1-172N19.1, CACNA1S, RP5-1065J22.4, RBBP4P2, CTD-2575K13.6, RNASE2, RP11-454P7.3, PPP1R2, CPO, AC092835.2, CRP, ENPP7P4,
RBMY2AP, MRPL35P3, RP11-402G3.5, CYP2G1P, LDHAL6B, RP1-172H20.4, UOX, DPYS, RP11-119J18.1, NRN1L, VWFP1, AC055876.1, RP13-228J13.10, LILRA3, RPL29P23, IGKV1D-33, MAL2, MT1CP, UBE2Q2P11, GS1-259H13.13, SYT14P1, FDPSP7, RP11-605P22.1, CLCA3P, AKR1C8,
RP11-613H2.1, ENPP7P3, AC068279.3, RP11-12A20.11, XX-FW81066F1.2, RPL23AP51, RP11-474N8.9, RP11-551L14.8, RP11-506K19.1, IGKV3OR2-268, BLID, IL9RP3, BPIFB9P, C3orf80, HMGN2P27, CCDC179, FAM187B2P, HSD3BP5, CTD-2007N20.1, F11, RP11-346J10.2, YTHDF3, GOLGA8M, SPATA20P1, RP11-184J23.2,
OR52H2P, CAPN3, NDUFV2P1, RP11-618P13.1, RP13-210D15.4, CD101, HCG27, HMGN2P35, RPSAP65, RP11-106M3.2, OR10AB1P, OR2C3, SLC6A21P, ACSM5, PRR13P1, CPSF1P1, CSPG4P5, RP11-123K3.4, RP11-741G21.1, RNF126P1, AC098826.5, RP11-27I1.4, PRAC2, AC243587.1, HMGN2P5

Transcription factor: NFATC3 (nuclear factor of activated T cells 3)
